# adenosine receptor signaling pathway

Organism: Homo sapiens
Source: Harmonizome dataset GO Biological Process Annotations 2015
Set type: biological process

The series of molecular signals generated as a consequence of a receptor binding to extracellular adenosine and transmitting the signal to a heterotrimeric G-protein complex to initiate a change in cell activity. (Gene Ontology, GO_0001973)

Genes (9):
- ADCY5 (adenylate cyclase 5)
- ADORA1 (adenosine A1 receptor)
- ADORA2A (adenosine A2a receptor)
- ADORA2B (adenosine A2b receptor)
- ADORA3 (adenosine A3 receptor)
- GNAI2 (G protein subunit alpha i2)
- P2RY1 (purinergic receptor P2Y1)
- P2RY11 (purinergic receptor P2Y11)
- P2RY12 (purinergic receptor P2Y12)

Link: http://amigo.geneontology.org/amigo/term/GO:0001973
